Gene set: GOBP_NEGATIVE_REGULATION_OF_STEROID_METABOLIC_PROCESS
Species: Homo sapiens
Database: MSigDB 2026.2.Hs, GO biological process
Description: negative regulation of steroid metabolic process
Exact source: GO:0045939

Members (34):
CHLSN FGF19 MIR342 MIR33A BMP2 REST ERLIN2 GGCX INSIG1 MIR27B ERLIN1 FANCD2OS UGT1A8 SCAP MIR27A MARCHF6 DKKL1 APOE GFI1 WNT4 NFKB1 BMP5 SNAI2 MIR548P MIR98
PROX1 MIR30C1 CH25H UGT1A1 MIR185 DKK3 ABCA2 NR0B1 SNAI1
